GO term: zeta DNA polymerase complex
Species: Arabidopsis thaliana
Database: Gene Ontology annotations
Description: A heterodimeric DNA polymerase complex that catalyzes error-prone DNA synthesis in contexts such as translesion synthesis and double-stranded break repair. First characterized in Saccharomyces, in which the subunits are Rev3p and Rev7p; a third protein, Rev1p, is often associated with the polymerase dimer.
Identifier: GO:0016035
Parent terms: is a DNA polymerase complex
Aspect: cellular component
Evidence codes: IBA biological aspect of ancestor; IEA electronic annotation; ISS sequence or structural similarity

Genes annotated directly (2):
- REV7 (DNA-binding HORMA family protein): part of, IBA
- REV3 (recovery protein 3): part of, IEA; IBA; ISS PMID:12953110
